Organism: Homo sapiens
Source: Enrichr library Rare Diseases AutoRIF Gene Lists
Set type: genes associated with a disease
Resource: https://amp.pharm.mssm.edu/geneshot/

Genes (9):
- C2 (complement C2)
- C3 (complement C3)
- C7 (complement C7)
- GALNS (galactosamine (N-acetyl)-6-sulfatase)
- KY (kyphoscoliosis peptidase)
- MAL (mal, T cell differentiation protein (MAL blood group))
- MICA (MHC class I polypeptide-related sequence A)
- REN (renin)
- SRC (SRC proto-oncogene, non-receptor tyrosine kinase)

Gene list: Atlanto-Axial Fusion
